Disease: Episodic paroxysmal anxiety
Species: Homo sapiens
Database: DisGeNET, all sources
UMLS: C1387805
Class: Mental or Behavioral Dysfunction

Score 0.1 to 0.3 (14):
DLST, FH, MAX, MDH2, RET, SDHA, SDHB, SDHC, SDHD, VHL, SLC25A11, KIF1B, SDHAF2, TMEM127
